Organism: Danio rerio
Source: FishEnrichr library GO Biological Process 2018
Set type: genes annotated to a Gene Ontology biological process

Genes (27):
egr1, sfrp5, fgf3, pbx2, reep6, atp6v0ca, cdk5, lhx1a, atp6v0e1, pals1a, pde6c, cdk5r2a, smarca4a, gdf6a, epb41l5, foxg1a, meis1b, cdk5r1b, fgf24, zic2a, cdh2, fgf8a, crb2a, pbx4, sfrp1a,
irx7, zic1

Set: embryonic retina morphogenesis in camera-type eye (GO:0060059)
